Phenotype: abnormal glial cell morphology
Species: Mus musculus
Database: Mouse Genome Informatics, Mammalian Phenotype annotations of single-gene genotypes
Description: any structural anomaly of non-neuronal cells of the nervous system that form the myelin insulation of nervous pathways, guide neuronal migration during development, and exchange metabolites with neurons
Identifier: MP:0003634
Synonyms: abnormal glia morphology; abnormal neuroglia morphology
Parent terms: is a abnormal cell morphology; is a abnormal nervous system morphology
Child terms with annotated genes: abnormal CNS glial cell morphology (277); abnormal PNS glial cell morphology (38); gliosis (175)
Further genes annotated only to more specific terms: 336

Genes whose perturbation gives this phenotype (15):
- Man2b1 (mannosidase 2, alpha B1): Man2b1<tm1Psa>/Man2b1<tm1Psa> PMID:16014715
- Lif (leukemia inhibitory factor): Lif<tm1Stw>/Lif<tm1Stw> PMID:10712626
- Il6 (interleukin 6): Il6<tm1Kopf>/Il6<tm1Kopf> PMID:10712626
- Sox10 (SRY (sex determining region Y)-box 10): Sox10<tm1Weg>/Sox10<tm1Weg> PMID:23643381
- Erbb3 (erb-b2 receptor tyrosine kinase 3): Erbb3<tm1Gne>/Erbb3<tm1Gne> PMID:9362461
- Ptpn13 (protein tyrosine phosphatase, non-receptor type 13): Ptpn13<tm1Wjh>/Ptpn13<tm1Wjh> PMID:15932596
- Nfib (nuclear factor I/B): Nfib<tm1Rmg>/Nfib<tm1Rmg> PMID:15632069; Nfib<tm1Rmg>/Nfib<+> PMID:15632069
- Lgi4 (leucine-rich repeat LGI family, member 4): Lgi4<tm1Sjm>/Lgi4<tm1Sjm> PMID:21068328
- Adam22 (a disintegrin and metallopeptidase domain 22): Adam22<tm1Sag>/Adam22<tm1Sag> PMID:21068328
- L2hgdh (L-2-hydroxyglutarate dehydrogenase): L2hgdh<Gt(DC0625)Wtsi>/L2hgdh<Gt(DC0625)Wtsi> PMID:25763823
- Nhlrc1 (NHL repeat containing 1): Nhlrc1<tm1(KOMP)Vlcg>/Nhlrc1<tm1(KOMP)Vlcg> PMID:21882344
- Nfia (nuclear factor I/A): Nfia<tm1Rmg>/Nfia<tm1Rmg> PMID:12514217
- Plp1 (proteolipid protein (myelin) 1): Plp1<jp-rsh>/Y PMID:12645075
- Phox2b (paired-like homeobox 2b): Phox2b<tm1.1Heno>/Phox2b<+> PMID:22922260; Phox2b<tm2.1Heno>/Phox2b<+> PMID:22922260
- Pdgfb (platelet derived growth factor subunit B): Pdgfb<tm1Cbet>/Pdgfb<tm1Cbet> PMID:11331305
